ICD10:D58
Homo sapiens, DISEASES (Jensen lab), knowledge channel; confidence from 1 to 5

Genes annotated directly (1):
- EPB42 (erythrocyte membrane protein band 4.2): confidence 5, MedlinePlus

Genes annotated directly: confidence 5, MedlinePlus | confidence 4, UniProtKB-KW (4):
ANK1 SLC4A1 SPTA1 SPTB

Genes annotated directly: confidence 4, UniProtKB-KW (4):
- ACSL4 (acyl-CoA synthetase long chain family member 4)
- AMMECR1 (AMMECR nuclear protein 1)
- EPB41 (erythrocyte membrane protein band 4.1)
- KCNE5 (potassium voltage-gated channel subfamily E regulatory subunit 5)
